hyperphosphatasia with impaired intellectual development syndrome 6
Mus musculus, Alliance of Genome Resources disease annotations

A hyperphosphatasia with impaired intellectual development syndrome that has material basis in homozygous mutation in the PIGY gene on chromosome 4q22.

Identifier: DOID:0070437
Synonyms: GLYCOSYLPHOSPHATIDYLINOSITOL BIOSYNTHESIS DEFECT 12; glycosylphosphatidylinositol biosynthesis defect 40; GPIBD12; GPIBD40; HPMRS6; HYPERPHOSPHATASIA WITH INTELLECTUAL DISABILITY SYNDROME 6
Parent terms: is a hyperphosphatasia with impaired intellectual development syndrome
Evidence codes: IEA electronic annotation

Associated genes (1):
- Pigyl (phosphatidylinositol glycan anchor biosynthesis, class Y-like): implicated via orthology, IEA based on PIGY (Hsa)
